Organism: Homo sapiens
Source: Rat Genome Database disease ontology annotations (part 2 of 2)
Evidence codes: EXP inferred from experiment; IAGP association of genotype and phenotype; IDA direct assay; IEP expression pattern; ISO sequence orthology; ISS sequence or structural similarity; TAS traceable author statement

Genes annotated directly, continued:
- MARK1: EXP from CTD PMID:18492799
- FHIT: IAGP from ClinVar PMID:21681106
- AUTS2: IAGP from ClinVar PMID:21680558; IAGP from ClinVar PMID:24776741; IAGP from ClinVar PMID:25741868
- GABRA3: EXP from CTD PMID:18821008
- TCF12: IAGP from ClinVar; IAGP from ClinVar PMID:25741868
- TRAF3: IAGP from ClinVar PMID:28492532
- PAK3: IAGP from ClinVar; IAGP from ClinVar PMID:25741868
- ASXL2: IAGP from ClinVar PMID:27693232
- DOCK4: EXP from CTD PMID:19401682
- MFSD8 (major facilitator superfamily domain containing 8): IAGP from ClinVar PMID:25741868
- ALDH5A1: IAGP from ClinVar PMID:11243727
- MYH14: IAGP from ClinVar PMID:25741868
- SRD5A3: IAGP from ClinVar PMID:20637498
- CADPS2: EXP from CTD PMID:17380209
- USH2A: IAGP from ClinVar PMID:10729113; IAGP from ClinVar PMID:17085681; IAGP from ClinVar PMID:20507924
- TCEAL8: IAGP from ClinVar PMID:21681106
- IL4: EXP from CTD PMID:16360218
- LOC130068147: IAGP from ClinVar PMID:21681106
- PWRN3: IAGP from ClinVar PMID:31690835
- XPC (XPC complex subunit, DNA damage recognition and repair factor): EXP from CTD PMID:9804340
- PSMD14: IAGP from ClinVar PMID:18414213
- RBFOX1: EXP from CTD PMID:17503474; IAGP from ClinVar PMID:21681106
- GABRB3 (gamma-aminobutyric acid type A receptor subunit beta3): EXP from CTD PMID:11920158; IAGP from ClinVar PMID:25741868
- MTOR (mechanistic target of rapamycin kinase): IAGP from ClinVar; IAGP from ClinVar PMID:23636326; IAGP from ClinVar PMID:25741868; 1 more
- RIPK1: IAGP from ClinVar PMID:25741868
- HNRNPU: IAGP from ClinVar; IAGP from ClinVar PMID:25741868
- AHDC1: IAGP from ClinVar; IAGP from ClinVar PMID:25741868
- RAF1: IAGP from ClinVar PMID:25741868; IAGP from ClinVar PMID:28492532
- SMARCA4: IAGP from ClinVar; IAGP from ClinVar PMID:25741868
- SPTBN5: IAGP from ClinVar PMID:25741868
- LZTR1: EXP from CTD PMID:25961944
- CPAP: IAGP from ClinVar PMID:15793586
- IGF2: EXP from CTD PMID:17547689
- KDM5B (lysine demethylase 5B): IAGP from ClinVar; IAGP from ClinVar PMID:25741868; IAGP from ClinVar PMID:28492532
- NLGN2: IAGP from ClinVar PMID:25741868
- ROBO4 (roundabout guidance receptor 4): EXP from CTD PMID:18270976
- ACE: EXP from CTD PMID:27082637
- WWC3: IAGP from ClinVar PMID:25741868
- ATAD3A: IAGP from ClinVar PMID:25741868
- RPP25 (ribonuclease P/MRP subunit p25): IEP PMID:20632321
- GRIN1: IAGP from ClinVar; IAGP from ClinVar PMID:25741868; IAGP from ClinVar PMID:28492532
- HTR3A: EXP from CTD PMID:19184136
- KMT5B: IAGP from ClinVar; IAGP from ClinVar PMID:25363768; IAGP from ClinVar PMID:25741868
- GIGYF1: IAGP from ClinVar; IAGP from ClinVar PMID:25741868
- KDM5C: EXP from CTD PMID:18203167; IAGP from ClinVar; IAGP from ClinVar PMID:25741868
- LRSAM1: IAGP from ClinVar PMID:25741868
- SDHC: IAGP from ClinVar PMID:11062460
- STAG2: IAGP from ClinVar; IAGP from ClinVar PMID:25741868; IAGP from ClinVar PMID:28492532
- PAK1: IAGP from ClinVar PMID:25741868
- HNRNPUL2 (heterogeneous nuclear ribonucleoprotein U like 2): EXP from CTD PMID:35982159
- FRRS1L: IAGP from ClinVar PMID:23056405
- PAH: IAGP from ClinVar PMID:10479481
- HTR5A: EXP from CTD PMID:17203304
- FMR1: EXP from CTD PMID:14755444; IAGP from ClinVar; IAGP from ClinVar PMID:25741868
- ARHGEF9: IAGP from ClinVar PMID:25741868; IAGP from ClinVar PMID:28492532
- NSUN2: IAGP from ClinVar; IAGP from ClinVar PMID:17576681
- NSD1: EXP from CTD PMID:18001468; IAGP from ClinVar; IAGP from ClinVar PMID:12464997; 1 more
- COMT: EXP from CTD PMID:16917939
- C4B: EXP from CTD PMID:15694999; IAGP PMID:20452682
- ARCN1: IAGP from ClinVar PMID:25741868
- TMEM67: IAGP from ClinVar PMID:25741868
- ATRX: IAGP from ClinVar PMID:10632111; IAGP from ClinVar PMID:23352163; IAGP from ClinVar PMID:25741868; 1 more
- RLBP1: IAGP from ClinVar PMID:11453974
- CACNA1C (calcium voltage-gated channel subunit alpha1 C): EXP from CTD PMID:15454078; IAGP from ClinVar PMID:23861362
- DDX3X: IAGP from ClinVar; IAGP from ClinVar PMID:22722829; IAGP from ClinVar PMID:25741868
- PTCHD1: EXP from CTD PMID:21091464; IAGP from ClinVar; IAGP from ClinVar PMID:20844286; 3 more | susceptibility, IAGP from OMIM
- INO80: IAGP from ClinVar PMID:25741868
- NDUFS7 (NADH:ubiquinone oxidoreductase core subunit S7): IAGP from ClinVar PMID:25741868
- SLC12A2: IAGP from ClinVar PMID:25741868
- CFTR: IAGP from ClinVar PMID:12007216; IAGP from ClinVar PMID:15371903
- FOXP2: EXP from CTD PMID:15108192; IAGP PMID:15108192; IAGP PMID:15737702
- TBCD: IAGP from ClinVar PMID:25741868
- CBL: IAGP from ClinVar; IAGP from ClinVar PMID:20619386
- CYP19A1: EXP from CTD PMID:21359227
- SLC18A2: IAGP from ClinVar PMID:25741868
- GRM8: EXP from CTD PMID:12676915; IAGP from ClinVar | susceptibility, IAGP PMID:12676915
- SETD2: IAGP from ClinVar PMID:25741868
- GABRA2: EXP from CTD PMID:18821008; IAGP PMID:16080114
- BCORL1: IAGP from ClinVar PMID:25741868
- PDE4A: EXP from CTD PMID:18090323
- APC: EXP from CTD PMID:17221838
- CORO1A: IAGP from ClinVar PMID:28492532
- FGFR3: IAGP from ClinVar PMID:25741868
- ZNF521: IAGP from ClinVar PMID:25741868
- GJA1: EXP from CTD PMID:18435417
- POMT1 (protein O-mannosyltransferase 1): IAGP from ClinVar PMID:23894383; IAGP from ClinVar PMID:25741868
- SERPINE1: EXP from CTD PMID:19360663
- SCN4A: IAGP from ClinVar PMID:1310898; IAGP from ClinVar PMID:28492532
- CDH9: EXP from CTD PMID:19404256
- CSDE1: IAGP from ClinVar; IAGP from ClinVar PMID:25741868
- MACROD2 (mono-ADP ribosylhydrolase 2): EXP from CTD PMID:20663923; IAGP from ClinVar PMID:21681106
- NBEA: EXP from CTD PMID:12746398; IAGP from ClinVar; IAGP from ClinVar PMID:21681106; 1 more
- VWA8: EXP from CTD PMID:20663923
- SMAD4: IAGP from ClinVar PMID:22158539
- NTF4: EXP from CTD PMID:11357950
- MECP2: EXP from CTD PMID:15211631; IAGP from ClinVar; IAGP from OMIM; 23 more
- SNTG2: EXP from CTD PMID:17292328
- RAB39B: EXP from CTD PMID:20159109; IAGP from ClinVar PMID:25741868
- PLA2R1: IAGP from ClinVar PMID:18414213
- KMT2E: IAGP PMID:25284784; IAGP from ClinVar PMID:25741868
- SELENON: IAGP from ClinVar PMID:17576681; IAGP from ClinVar PMID:25741868
- TRAPPC9: IAGP from ClinVar PMID:2000476; IAGP from ClinVar PMID:25741868
- ATP10A: EXP from CTD PMID:12851639
- NCAM2: IAGP from ClinVar PMID:25741868
- CHRNA7 (cholinergic receptor nicotinic alpha 7 subunit): EXP from CTD PMID:15046869
- GPX1: EXP from CTD PMID:19195803
- KIF22: IAGP from ClinVar PMID:21681106
- CPT2: IAGP from ClinVar PMID:12673791
- MYCN: IAGP from ClinVar; IAGP from ClinVar PMID:25741868
- SLC40A1: EXP from CTD PMID:15446388
- NTRK2: EXP from CTD PMID:20662941; IAGP PMID:20662941
- GABRG2: IAGP from ClinVar PMID:11326275; IAGP from ClinVar PMID:25741868
- LOC130068799: IAGP from ClinVar PMID:21681106
- NOTCH3: IAGP from ClinVar PMID:26467025
- ALDH18A1: IAGP from ClinVar PMID:28492532
- COL4A1: IAGP from ClinVar PMID:28492532
- EP300: IAGP from ClinVar; IAGP from ClinVar PMID:25741868
- CDK13: IAGP from ClinVar PMID:25741868
- GRIK2: EXP from CTD PMID:11920157; IAGP from ClinVar PMID:25741868; IAGP from ClinVar PMID:34375587
- RHOA: IAGP from ClinVar PMID:25741868
- MAOA (monoamine oxidase A): EXP from CTD PMID:12919132
- WAC: IAGP from ClinVar; IAGP from ClinVar PMID:16199547; IAGP from ClinVar PMID:25741868
- PRLR: EXP from CTD PMID:18207134
- CLCN3: IAGP from ClinVar PMID:25741868
- WDFY4: EXP from CTD PMID:30559488
- AFF2: IAGP from ClinVar; IAGP from ClinVar PMID:25741868
- CNTNAP2 (contactin associated protein 2): EXP from CTD PMID:18179894; IAGP from ClinVar; IAGP from ClinVar PMID:16199547; 10 more | susceptibility, IAGP from OMIM; IAGP PMID:18179894
- IL15: EXP from CTD PMID:18929414
- SETBP1: IAGP from ClinVar PMID:16199547; IAGP from ClinVar PMID:25741868; IAGP from ClinVar PMID:28492532
- NLRP3: IAGP from ClinVar PMID:11687797
- RBBP5: IAGP from ClinVar PMID:25741868
- MBD5: IAGP from ClinVar; IAGP from ClinVar PMID:21681106; IAGP from ClinVar PMID:25741868
- SNORD116-1: IAGP from ClinVar PMID:25741868
- VPS13D: IAGP from ClinVar PMID:24776741
- FARP2: EXP from CTD PMID:19365831
- PSPH: IAGP from ClinVar PMID:14673469
- HLA-DRB1: EXP from CTD PMID:8765331; IAGP PMID:21716163
- ATP8A2: IAGP from ClinVar PMID:16199547; IAGP from ClinVar PMID:28492532
- SCT: EXP from CTD PMID:12732234
- ASTN2: EXP from CTD PMID:19404257; IAGP from ClinVar PMID:21681106
- PIK3CG: EXP from CTD PMID:14627686; IAGP PMID:14627686
- UNC80: IAGP from ClinVar PMID:28492532
- ARSL: IAGP from ClinVar PMID:12567415; IAGP from ClinVar PMID:17576681
- GABRA5: EXP from CTD PMID:17353214; IAGP from ClinVar PMID:25741868; IEP PMID:20066485
- PIGO: IAGP from ClinVar PMID:25741868; IAGP from ClinVar PMID:28492532
- GMPPB: IAGP from ClinVar PMID:23768512
- KCNK9: IAGP from ClinVar PMID:25741868
- MTFMT: IAGP from ClinVar PMID:21907147
- ARID1A: IAGP from ClinVar; IAGP from ClinVar PMID:25741868; IAGP from ClinVar PMID:28492532
- IGF1: EXP from CTD PMID:17547689
- FOXP1: EXP from CTD PMID:35982159; IAGP from ClinVar; IAGP from ClinVar PMID:25741868; 1 more
- KIF11: IAGP from ClinVar PMID:25741868
- LRFN1: IAGP from ClinVar PMID:25741868
- DARS1: IAGP from ClinVar; IAGP from ClinVar PMID:28492532
- EGR2: EXP from CTD PMID:19000991
- MBD4: EXP from CTD PMID:19921286
- TFE3 (transcription factor binding to IGHM enhancer 3): IAGP from ClinVar PMID:21681106
- LOC125467740: IAGP from ClinVar PMID:21681106
- TAFAZZIN: IAGP from ClinVar PMID:21681106
- STXBP1: IAGP from ClinVar; IAGP from ClinVar PMID:18414213; IAGP from ClinVar PMID:21770924; 3 more
- MTHFR: EXP from CTD PMID:19267885; IAGP from ClinVar PMID:28492532
- ZBTB18: IAGP from ClinVar PMID:25741868
- CUL4B: IAGP from ClinVar; IAGP from ClinVar PMID:10978355; IAGP from ClinVar PMID:25741868
- NAGS: IAGP from ClinVar PMID:15050968
- RAPGEF4: IAGP PMID:14593429
- CSPG4: ISO PMID:21575186
- RPL10: EXP from CTD PMID:16940977; IAGP from ClinVar; IAGP from ClinVar PMID:25741868 | susceptibility, IAGP from OMIM
- DOCK8 (dedicator of cytokinesis 8): IAGP from ClinVar PMID:28492532
- TBX1: IAGP from ClinVar PMID:16199547
- LOC126653374: IAGP from ClinVar PMID:21681106
- NUCLEOLIN: IAGP from ClinVar; IAGP from ClinVar PMID:25741868
- FAT1: IAGP from ClinVar PMID:28492532
- PEX1: IAGP from ClinVar PMID:10384394
- MIR23A: EXP from CTD PMID:20374639
- ACSL4: IAGP from ClinVar PMID:10854107
- CPLANE1: IAGP from ClinVar PMID:24178751; IAGP from ClinVar PMID:25741868
- SOS1: IAGP from ClinVar PMID:25741868
- TYK2: EXP from CTD PMID:20957522
- EGF: EXP from CTD PMID:17626784
- BRAT1: IAGP from ClinVar PMID:22279524; IAGP from ClinVar PMID:25741868
- DPF2 (double PHD fingers 2): IAGP from ClinVar PMID:25741868
- OTC: IAGP from ClinVar PMID:25433810
- SCN2A (sodium voltage-gated channel alpha subunit 2): EXP from CTD PMID:35982159; IAGP from ClinVar; IAGP from ClinVar PMID:12620097; 6 more
- TSC1: EXP from CTD PMID:18067135
- MAST3: IAGP from ClinVar PMID:25741868
- SLC6A1: IAGP from ClinVar; IAGP from ClinVar PMID:22495306; IAGP from ClinVar PMID:25363768; 3 more
- NDN: IAGP from ClinVar PMID:25741868
- CSNK2A1 (casein kinase 2 alpha 1): IAGP from ClinVar; IAGP from ClinVar PMID:11574463; IAGP from ClinVar PMID:27048600
- SCN8A: IAGP from ClinVar; IAGP from ClinVar PMID:25741868; IAGP from ClinVar PMID:28492532
- SCN1B (sodium voltage-gated channel beta subunit 1): IAGP from ClinVar PMID:25741868
- ACAD8: IAGP from ClinVar PMID:16857760
- PCGF2: IAGP from ClinVar PMID:25533962; IAGP from ClinVar PMID:25741868
- TMCO1: IAGP from ClinVar PMID:25741868
- DDX11: IAGP from ClinVar PMID:25741868
- CDH10: EXP from CTD PMID:19404256
- PWAR4: IAGP from ClinVar PMID:25741868
- GABRA4: EXP from CTD PMID:16080114; IAGP PMID:16770606; IEP PMID:20066485
- CACNA1D: IAGP from ClinVar; IAGP from ClinVar PMID:25741868
- GNAS: IAGP from ClinVar PMID:25741868
- AP2M1: IAGP from ClinVar PMID:25741868
- JARID2: IAGP from ClinVar; IAGP PMID:22681640
- FAM177A1: IAGP from ClinVar PMID:25741868
- DRD1: EXP from CTD PMID:18205172
- SNRPN (small nuclear ribonucleoprotein polypeptide N): EXP from CTD
- TAOK2: IAGP from ClinVar PMID:25741868
- EHMT1: IAGP from ClinVar; IAGP from ClinVar PMID:19264732; IAGP from ClinVar PMID:25741868; 1 more
- BCL11B: IAGP from ClinVar PMID:18199763
- SLC9A9: EXP from CTD PMID:18621663; IAGP from ClinVar; IAGP from ClinVar PMID:18621663; 2 more | susceptibility, IAGP from OMIM
- CCDC88C: IAGP from ClinVar PMID:18414213; IAGP from ClinVar PMID:25062847; IAGP from ClinVar PMID:25741868
- MT-TL1 (mitochondrially encoded tRNA leucine 1 (UUA/G)): IAGP from ClinVar PMID:10356136; IAGP from ClinVar PMID:10799437
- PIGG: IAGP from ClinVar PMID:25741868
- TYR: IAGP from ClinVar PMID:16907708
- SLC1A3: EXP from CTD PMID:11706102
- GLO1: EXP from CTD PMID:15386471 | resistance, IAGP PMID:17346350
- DEPDC5: IAGP from ClinVar; IAGP from ClinVar PMID:23542697; IAGP from ClinVar PMID:28492532
- COG4: IAGP from ClinVar; IAGP from ClinVar PMID:19494034
- ZNF335: IAGP from ClinVar; IAGP from ClinVar PMID:25741868
- ASL: IAGP from ClinVar PMID:11747432
- LOC126862085: IAGP from ClinVar PMID:21681106
- SETDB1: susceptibility, IAGP PMID:23055267
- NOS2: EXP from CTD PMID:18563708
- IGFBP3: EXP from CTD PMID:17547689
- NTRK1: IAGP from ClinVar PMID:25741868; IAGP from ClinVar PMID:28492532
- TNXB: IAGP from ClinVar PMID:25741868
- SACS: IAGP from ClinVar PMID:18465152; IAGP from ClinVar PMID:19779133
- RABGAP1: IAGP from ClinVar PMID:25741868
- COL12A1: IAGP from ClinVar PMID:28492532
- SART3: IAGP from ClinVar PMID:37296101
- ACTL6A: IAGP from ClinVar PMID:19215055; IAGP from ClinVar PMID:25741868
- CAMK2A: IAGP from ClinVar; IAGP from ClinVar PMID:25741868
- BRPF3: IAGP from ClinVar PMID:25741868
- L1CAM: ISO PMID:26079769
- KCNA1: IAGP from ClinVar PMID:23349320
- AFG2A: IAGP from ClinVar PMID:25741868
- ACADM: IAGP from ClinVar PMID:11346377
- MYO18B: IAGP from ClinVar PMID:25741868
- CEP152: IAGP from ClinVar PMID:18414213
- CHRNA4: EXP from CTD PMID:15046869
- MTF1: EXP from CTD PMID:15446388
- SLC25A12 (solute carrier family 25 member 12): EXP from CTD PMID:15056512 | susceptibility, IAGP PMID:15056512
- BAZ2B: IAGP from ClinVar; IAGP from ClinVar PMID:18414213
- FOXG1: IAGP from ClinVar PMID:25741868
- NMNAT1: IAGP from ClinVar PMID:20301475; IAGP from ClinVar PMID:25741868
- NPAP1 (nuclear pore associated protein 1): IAGP from ClinVar PMID:25741868
- GHR: EXP from CTD PMID:17547689
- QARS1: IAGP from ClinVar PMID:28492532
- PLXNA3 (plexin A3): IAGP from ClinVar PMID:25741868
- PHIP (PHIP subunit of CUL4-Ring ligase complex): IAGP from ClinVar; IAGP from ClinVar PMID:25741868
- PNPO: IAGP from ClinVar PMID:17216302
- PPP2R5D: IAGP from ClinVar PMID:25741868; IAGP from ClinVar PMID:28492532
- POLG: IAGP from ClinVar PMID:11431686; IAGP from ClinVar PMID:11555352; IAGP from ClinVar PMID:12210792; 3 more
- MRTFB (myocardin related transcription factor B): IAGP from ClinVar PMID:25741868
- GABRG3 (gamma-aminobutyric acid type A receptor subunit gamma3): IAGP from ClinVar PMID:25741868
- BAP1: IAGP from ClinVar PMID:25741868
- WNK3: IAGP from ClinVar PMID:25741868
- CNTN3: EXP from CTD PMID:18621663
- NDUFAF3 (NADH:ubiquinone oxidoreductase complex assembly factor 3): IAGP from ClinVar PMID:25741868
- SIN3A: IAGP from ClinVar; IAGP from ClinVar PMID:25741868; IAGP from ClinVar PMID:28492532
- SMAD3: IAGP from ClinVar PMID:25741868
- PLA2G6: IAGP from ClinVar PMID:16783378
- VARS2: IAGP from ClinVar PMID:25741868
- TTC19: IAGP from ClinVar PMID:25741868
- NLGN3: EXP from CTD PMID:12669065; IAGP from ClinVar; IAGP from ClinVar PMID:25741868; 1 more | susceptibility, IAGP from OMIM
- PURA: IAGP from ClinVar PMID:28492532
- GRIA1: EXP from CTD PMID:11706102; IAGP from ClinVar PMID:25741868
- AP1S2: IAGP from ClinVar; IAGP from ClinVar PMID:17186471
- DYRK1A: IAGP from ClinVar; IAGP from ClinVar PMID:17576681; IAGP from ClinVar PMID:25741868
- SYN1: IAGP from ClinVar PMID:15071120
- AVP: EXP from CTD PMID:8570775
- KCNMA1: EXP from CTD PMID:16946189; IAGP from ClinVar PMID:25741868; IAGP from ClinVar PMID:28492532
- MBD3: EXP from CTD PMID:19921286
- LOC130068157: IAGP from ClinVar PMID:21681106
- HCFC1 (host cell factor C1): IAGP from ClinVar; IAGP from ClinVar PMID:25740848
- NCKAP1: IAGP from ClinVar PMID:25741868
- OTX2: IAGP from ClinVar PMID:22715480
- VPS13B: IAGP from ClinVar; IAGP from ClinVar PMID:15141358; IAGP from ClinVar PMID:25741868
- ITPR3: EXP from CTD PMID:33166615
- SCN5A: IAGP from ClinVar PMID:12106943
- EPHB4 (EPH receptor B4): IAGP from ClinVar PMID:30578106
- FERRY3: IAGP from ClinVar PMID:25741868
- DPYSL3: IAGP from ClinVar PMID:25741868
- LEO1: IAGP from ClinVar PMID:25741868
- TLK2: IAGP from ClinVar; IAGP from ClinVar PMID:25741868
- ANKRD11: IAGP from ClinVar; IAGP from ClinVar PMID:17576681; IAGP from ClinVar PMID:21782149; 2 more
- PGAP3: IAGP from ClinVar PMID:24439110; IAGP from ClinVar PMID:25741868
- MPI: IAGP from ClinVar PMID:28492532
- TENM1: IAGP from ClinVar PMID:23911319
- GOLGA6L1: IAGP from ClinVar PMID:31690835
- DLX1: EXP from CTD PMID:18728693
- PRKCB: EXP from CTD PMID:16027742
- PUS7: IAGP from ClinVar PMID:25741868
- MAPK3: EXP from CTD PMID:30559488
- ANKRD17: IAGP from ClinVar PMID:25741868
- PRKN: EXP from CTD PMID:19404257; IAGP from ClinVar PMID:21681106
- SETD1A: IAGP from ClinVar PMID:25741868
- TUBA1A: IAGP from ClinVar PMID:18414213; IAGP from ClinVar PMID:23361065; IAGP from ClinVar PMID:25741868
- IL5: EXP from CTD PMID:16360218
- HERC2: IAGP from ClinVar; IAGP from ClinVar PMID:18442486; IAGP from ClinVar PMID:25741868; 1 more
- CACNA1A: IAGP from ClinVar PMID:10371528; IAGP from ClinVar PMID:15173248; IAGP from ClinVar PMID:18940563; 3 more
- HFE (homeostatic iron regulator): IAGP from ClinVar PMID:10381492
- MSRA: IAGP from ClinVar PMID:21681106
- GRIN2B: IAGP from ClinVar; IAGP from ClinVar PMID:25741868; IAGP from ClinVar PMID:28492532
- MED13L: IAGP from ClinVar; IAGP from ClinVar PMID:25741868
- TBL1X: IAGP from ClinVar PMID:22050706
- LOC130068390: IAGP from ClinVar PMID:21681106
- MYO7A: IAGP from ClinVar PMID:15121790; IAGP from ClinVar PMID:16470552
- GJB2 (gap junction protein beta 2): IAGP from ClinVar PMID:10204859; IAGP from ClinVar PMID:10218527; IAGP from ClinVar PMID:10376574; 2 more
- HPRT1: IAGP from ClinVar PMID:10737990
- SMARCE1 (SWI/SNF related BAF chromatin remodeling complex subunit E1): IAGP from ClinVar PMID:28492532
- KAT6B: IAGP from ClinVar PMID:25741868
- RARB: IAGP from ClinVar PMID:25741868
- RNF8 (ring finger protein 8): EXP from CTD PMID:18621663
- KCNJ1: IAGP from ClinVar PMID:10611379
- DSTYK: IAGP from ClinVar PMID:27657687
- BDNF: EXP from CTD PMID:17349978
- ARHGEF6: IAGP from ClinVar PMID:25741868
- GZMB: EXP from CTD PMID:18762240
- GABRB2: IAGP PMID:16080114; IAGP from ClinVar PMID:25741868
- AVPR1A: EXP from CTD PMID:16520824
- KCTD13: IAGP from ClinVar PMID:21681106
- KANSL1: IAGP from ClinVar PMID:20301783; IAGP from ClinVar PMID:28492532
- LOC129936035: IAGP from ClinVar PMID:21681106
- SGSH: IAGP from ClinVar PMID:25741868
- BPTF: IAGP from ClinVar PMID:28942966
- MT-TE: IAGP from ClinVar PMID:28027978
- CBS: IAGP from ClinVar PMID:25741868
- NF1: EXP from CTD PMID:15389774; IAGP from ClinVar PMID:10678181; IAGP from ClinVar PMID:10712197; 3 more | susceptibility, IAGP PMID:15389774
- RYR1: IAGP from ClinVar PMID:25741868
- POF1B: IAGP from ClinVar PMID:21681106
- BRAF: IAGP from ClinVar PMID:16439621; IAGP from ClinVar PMID:17704260; IAGP from ClinVar PMID:25741868
- ROBO1: EXP from CTD PMID:18270976; IAGP from ClinVar
- PDE4B: EXP from CTD PMID:18090323
- ATP7A: IAGP from ClinVar PMID:25741868; IAGP from ClinVar PMID:28492532
- LAMA2: IAGP from ClinVar PMID:18700894
- SOS2: IAGP from ClinVar PMID:28492532
- SBDS: IAGP from ClinVar PMID:12496757
- C12orf57: IAGP from ClinVar PMID:21937992
- COL1A1: IAGP from ClinVar PMID:16786509
- WDSUB1: IAGP from ClinVar PMID:18414213
- FZR1: IAGP from ClinVar PMID:25741868
- MYO1D: EXP from CTD PMID:17376794
- USP9X: IAGP from ClinVar; IAGP from ClinVar PMID:25741868
- PGAP2: IAGP from ClinVar PMID:25741868
- RAI1: IAGP from ClinVar PMID:25741868
- SYNGAP1: EXP from CTD PMID:20531469; IAGP from ClinVar
- SRPK3: IAGP from ClinVar PMID:25679214
- HUWE1: IAGP from ClinVar; IAGP from ClinVar PMID:25741868
- EBF3: IAGP from ClinVar PMID:25741868
- CACNA1H: EXP from CTD PMID:16754686; IAGP from ClinVar; IAGP from ClinVar PMID:25741868
- H3-3B: IAGP from ClinVar PMID:28492532
- PAFAH1B1: IAGP from ClinVar PMID:25741868
- MINK1: IAGP from ClinVar PMID:25741868
- EXT1: EXP from CTD PMID:12032595; IAGP from ClinVar PMID:10679937
- NRXN3: IAGP from ClinVar; IAGP from ClinVar PMID:25741868
- GAD1: EXP from CTD PMID:17918742
- CUL7: EXP from CTD PMID:25961944
- PWAR1: IAGP from ClinVar PMID:25741868
- HLA-A: EXP from CTD PMID:16720216
- UBE2H: EXP from CTD PMID:14639049
- LOC130060479: IAGP from ClinVar PMID:21681106
- CNTN4: EXP from CTD PMID:18349135
- ZNF292 (zinc finger protein 292): IAGP from ClinVar PMID:25741868
- FBXO40: EXP from CTD PMID:19404257
- SZT2: IAGP from ClinVar PMID:25741868
- RELN: EXP from CTD PMID:11317216; IAGP from ClinVar PMID:25741868; IAGP from ClinVar PMID:28492532; 1 more | susceptibility, IAGP PMID:11317216; IAGP PMID:20436377
- MT-CO1: IAGP from ClinVar; IAGP from ClinVar PMID:15647368
- SYT1: IAGP from ClinVar PMID:25741868
- TCF7L2: IAGP from ClinVar PMID:25741868
- CCL2 (C-C motif chemokine ligand 2): IEP PMID:21095018
- PTEN: EXP from CTD PMID:11496368; IAGP from ClinVar PMID:10866302; IAGP from ClinVar PMID:16506206; 8 more
- KATNAL2: IAGP from ClinVar PMID:25741868
- XRCC4: IAGP from ClinVar PMID:25741868
- TUSC3: IAGP from ClinVar PMID:25741868; IAGP from ClinVar PMID:28492532
- APLN: IAGP from ClinVar PMID:21681106
- FREM1: IAGP from ClinVar PMID:21507892; IAGP from ClinVar PMID:25741868
- TMEM184B: IAGP from ClinVar PMID:25741868
- HNRNPK: IAGP from ClinVar PMID:25741868
- MAPK8IP3: IAGP from ClinVar; IAGP from ClinVar PMID:25741868
- SRCAP: IAGP from ClinVar; IAGP from ClinVar PMID:25741868
- COP1: EXP from CTD PMID:19404257
- EFHC1: IAGP from ClinVar; IAGP from ClinVar PMID:25741868
- UBE3A: EXP from CTD PMID:11543639
- PLXNA1: IAGP from ClinVar PMID:25741868
- MYCBP2: IAGP from ClinVar PMID:25741868; IAGP from ClinVar PMID:33001864; IAGP from ClinVar PMID:36200388
- PASK: EXP from CTD PMID:19365831
- CNTN6: IAGP from ClinVar; IAGP from ClinVar PMID:21681106
- SHANK3: EXP from CTD PMID:18621663; IAGP from ClinVar; IAGP from ClinVar PMID:25188300; 1 more
- STK11: IAGP from ClinVar PMID:25741868
- NTF3 (neurotrophin 3): EXP from CTD PMID:16289943
- CADM1: EXP from CTD PMID:18957284
- ASMT: EXP from CTD PMID:17505466
- SBF2: IAGP from ClinVar PMID:28492532
- GRIN2D: IAGP from ClinVar PMID:25741868
- DENND2B: IAGP from ClinVar PMID:25741868
- AMPD1: IAGP from ClinVar PMID:25155876
- GRIA4: IAGP from ClinVar PMID:25741868
- OPHN1: IAGP from ClinVar PMID:12807966; IAGP from ClinVar PMID:25741868
- RUSC2: IAGP from ClinVar PMID:25741868
- DYNC1H1: IAGP from ClinVar; IAGP from ClinVar PMID:22368300; IAGP from ClinVar PMID:25741868; 1 more
- LPA (lipoprotein(a)): IAGP from ClinVar PMID:17569884
- LAMA1: IAGP from ClinVar PMID:25105227; IAGP from ClinVar PMID:25741868
- PCDH15 (protocadherin related 15): IAGP from ClinVar PMID:21681106
- VDR: IAGP from ClinVar PMID:25741868
- LOC129391269: IAGP from ClinVar PMID:21681106
- KIF7 (kinesin family member 7): IAGP from ClinVar PMID:21552264
- ROBO2: EXP from CTD PMID:18270976
- PIGN: IAGP from ClinVar PMID:24253414
- UPB1: EXP from CTD PMID:18853477; IAGP from ClinVar; IAGP from ClinVar PMID:28492532
- LEP: EXP from CTD PMID:17347881
- LRP2: IAGP from ClinVar PMID:25741868
- DPP4: IAGP from ClinVar PMID:18414213
- KPTN: IAGP from ClinVar PMID:24239382
- DLG3: IAGP from ClinVar PMID:25741868
- ADA: EXP from CTD PMID:11354825
- CARS2: IAGP from ClinVar PMID:28492532
- HDLBP: EXP from CTD PMID:19365831
- NAGLU: IAGP from ClinVar PMID:20040070
- DHCR7: EXP from CTD PMID:14659996
- IL1RAPL1: EXP from CTD PMID:18801879; IAGP from ClinVar; IAGP from ClinVar PMID:25741868
- NRCAM: EXP from CTD PMID:17106428

Genes annotated directly: IAGP from ClinVar (176):
AARS1, AARS2, ABCA13, ABCA4, ADCY2, ADGRF2P, AGMO, AKAP6, AKNA, ALG1L2, ANKK1, ANO10, AP4M1, ARAP1, ARX, ASTN1, ATP2B1, B4GALNT1, BRPF1, CABP2, CAMTA1, CAPN12, CAPSL, CENPE, CNKSR2,
CPM, CRYM, CSMD2, CTNND2, DAGLA, DENND1B, DGKZ, DHX29, DHX34, DIP2B, DLG2, DLL1, DNAH8, DNAJC5, DPP6, DRP2, EEF2, EFCAB12, EIF3H, EIF4A2, ELMOD3, ELP2, ENPEP, ENPP6, EPHB1,
ERBB4, ERF, FAM53C, FAXDC2, FGFR2, FOXN1, GATA3, GFAP, GIMAP8, GJC2, GPR85, GRM5, GSPT2, GTF2I, HDAC6, HIVEP3, HTR2C, IFT122, INSR, INTU, IRF2BPL, JADE2, KCND2, KCNK3, KDM6B,
KIF16B, LAMB3, LAMC1, LOC130056723, LRP5, LRPPRC, LRRC34, LTBP4, MADD, MAGEB2, MAP2, MAP2K1, MBOAT7, MED23, MSN, MT-CO2, MYBBP1A, NARS1, NARS2, NCOR1, NDUFA12, NEDD4, NFIA, NFIB, NR2F2,
NR4A2, NRK, OXA1L, PACS1, PCDH19, PDZD4, PDZD7, PHACTR1, PHF21A, PHF8, PIK3AP1, PKD1L1, PLXNB3, PNKP, POLR3B, POLR3G, POU3F3, PPIL2, PPP1R36, PTPN4, PUF60, RAB42, RANBP9, RASAL2, RERE,
RORB, RPS23, RRAGB, RSRC2, RUFY3, SATB1, SCN10A, SET, SETD1B, SGSM3, SHH, SIM1, SLAMF7, SLC1A1, SLC2A1, SLC36A1, SLCO1B1, SMARCA2, SMARCC2, SMC1A, SNX25, SORBS1, SP9, SPTBN4, SRGAP2,
SSX1, STAG1, STARD9, SYNCRIP, TAF1, TECPR2, TMEM214, TMEM232, TMEM25, TMIGD3, TOPORS, TRANK1, TRIM3, TRIP12, TSPOAP1, UBN2, UNC13B, VRK2, WASF1, WDR90, WDR93, ZEB2, ZNF185, ZNF469, ZNF711,
ZNF776

Shown not to apply (4):
- TPH2 : no association, IAGP PMID:16958027
- CNTNAP2 : no association, IAGP PMID:23277129
- FOXP2 : no association, IAGP PMID:12116195; IAGP PMID:12655497; IAGP PMID:15998549
- RELN : no association, IAGP PMID:15048647

Further genes annotated to more specific terms (6):
- BCKDK (branched chain keto acid dehydrogenase kinase)
- MICOS13 (mitochondrial contact site and cristae organizing system subunit 13)
- NOVA2 (NOVA alternative splicing regulator 2)
- PDZD8 (PDZ domain containing 8)
- SFTPA1 (surfactant protein A1)
- VAMP2 (vesicle associated membrane protein 2)

Disease: autistic disorder
An autism spectrum disorder that is characterized by symptoms across all three symptom domains (communication, social, restricted repetitive interests and behaviors), delayed language development, and symptom onset prior to age 3 years.
Identifier: DOID:12849
Synonyms: autism; AUTISM WITH OR WITHOUT SEIZURES; autistic behavior; AUTISTIC DISORDER OF CHILDHOOD ONSET; autistic disorders; childhood autism
Parent terms: is a autism spectrum disorder
Child terms with annotated genes: adenylosuccinase lyase deficiency (1); Timothy syndrome (1); macrocephaly-autism syndrome (2); chromosome 16p11.2 deletion syndrome, 593-kb (1); branched-chain keto acid dehydrogenase kinase deficiency (1); intellectual disability-severe speech delay-mild dysmorphism syndrome (1); Intellectual Developmental Disorder with Autism and Macrocephaly (2); Neurodevelopmental Disorder with or without Autistic Features and/or Structural Brain Abnormalities (1); Intellectual Developmental Disorder with Autism and Dysmorphic Facies (1); Intellectual Developmental Disorder with Autism and Speech Delay (1); NEURODEVELOPMENTAL DISORDER WITH HYPOTONIA AND AUTISTIC FEATURES WITH OR WITHOUT HYPERKINETIC MOVEMENTS (1); NEURODEVELOPMENTAL DISORDER WITH LANGUAGE IMPAIRMENT, AUTISM, AND ATTENTION DEFICIT-HYPERACTIVITY DISORDER (1); Intellectual Developmental Disorder with Speech Delay, Autism, and Dysmorphic Facies (1)
